Organism: Homo sapiens
Source: miEAA, GO Annotations indirect mature

microRNAs (106):
hsa-miR-10a-5p, hsa-miR-10b-5p, hsa-miR-1247-3p, hsa-miR-1270, hsa-miR-1285-3p, hsa-miR-1292-3p, hsa-miR-1324, hsa-miR-140-3p, hsa-miR-1827, hsa-miR-183-5p, hsa-miR-18b-3p, hsa-miR-196a-3p, hsa-miR-20b-3p, hsa-miR-2114-5p, hsa-miR-2467-5p, hsa-miR-27b-5p, hsa-miR-3166, hsa-miR-3187-5p, hsa-miR-3188, hsa-miR-339-5p, hsa-miR-3613-3p, hsa-miR-3622b-5p, hsa-miR-3664-3p, hsa-miR-371a-5p, hsa-miR-371b-5p,
hsa-miR-372-5p, hsa-miR-373-5p, hsa-miR-377-5p, hsa-miR-3914, hsa-miR-3975, hsa-miR-4252, hsa-miR-4302, hsa-miR-4310, hsa-miR-4316, hsa-miR-4421, hsa-miR-4426, hsa-miR-4433a-3p, hsa-miR-4509, hsa-miR-455-3p, hsa-miR-4647, hsa-miR-4649-3p, hsa-miR-4662b, hsa-miR-4668-5p, hsa-miR-4683, hsa-miR-4695-5p, hsa-miR-4722-5p, hsa-miR-4733-5p, hsa-miR-4768-3p, hsa-miR-4793-3p, hsa-miR-4797-5p,
hsa-miR-485-5p, hsa-miR-5008-5p, hsa-miR-508-5p, hsa-miR-510-3p, hsa-miR-510-5p, hsa-miR-5189-5p, hsa-miR-5197-5p, hsa-miR-548aa, hsa-miR-548ap-3p, hsa-miR-548as-3p, hsa-miR-548at-3p, hsa-miR-548ay-3p, hsa-miR-548t-3p, hsa-miR-556-5p, hsa-miR-5586-3p, hsa-miR-5588-3p, hsa-miR-561-5p, hsa-miR-5690, hsa-miR-5699-3p, hsa-miR-593-5p, hsa-miR-6086, hsa-miR-6089, hsa-miR-612, hsa-miR-616-5p, hsa-miR-620,
hsa-miR-6499-3p, hsa-miR-6512-3p, hsa-miR-6516-5p, hsa-miR-658, hsa-miR-661, hsa-miR-665, hsa-miR-6715a-3p, hsa-miR-6720-3p, hsa-miR-6720-5p, hsa-miR-6746-5p, hsa-miR-6771-5p, hsa-miR-6776-3p, hsa-miR-6801-5p, hsa-miR-6807-5p, hsa-miR-6808-5p, hsa-miR-6828-5p, hsa-miR-6830-5p, hsa-miR-6849-3p, hsa-miR-6851-3p, hsa-miR-6860, hsa-miR-6884-5p, hsa-miR-6893-5p, hsa-miR-7157-5p, hsa-miR-759, hsa-miR-766-3p,
hsa-miR-7703, hsa-miR-7977, hsa-miR-873-5p, hsa-miR-939-3p, hsa-miR-940, hsa-miR-944

microRNA set: response to high light intensity (GO:0009644)
